Organism: Mus musculus
Source: miEAA, GO Annotations indirect mature

microRNAs (51):
- mmu-miR-1187
- mmu-miR-1198-5p
- mmu-miR-129-5p
- mmu-miR-1306-5p
- mmu-miR-149-5p
- mmu-miR-181a-5p
- mmu-miR-199a-3p
- mmu-miR-199b-3p
- mmu-miR-26a-5p
- mmu-miR-297a-5p
- mmu-miR-297b-3p
- mmu-miR-297b-5p
- mmu-miR-297c-5p
- mmu-miR-301b-3p
- mmu-miR-3100-3p
- mmu-miR-324-3p
- mmu-miR-329-3p
- mmu-miR-335-3p
- mmu-miR-340-5p
- mmu-miR-362-3p
- mmu-miR-363-5p
- mmu-miR-377-3p
- mmu-miR-448-3p
- mmu-miR-466a-3p
- mmu-miR-466a-5p
- mmu-miR-466d-3p
- mmu-miR-466d-5p
- mmu-miR-466e-3p
- mmu-miR-466e-5p
- mmu-miR-466h-5p
- mmu-miR-466i-3p
- mmu-miR-466i-5p
- mmu-miR-466j
- mmu-miR-466k
- mmu-miR-466l-5p
- mmu-miR-466m-5p
- mmu-miR-466n-5p
- mmu-miR-466p-5p
- mmu-miR-467f
- mmu-miR-467g
- mmu-miR-471-3p
- mmu-miR-488-3p
- mmu-miR-511-3p
- mmu-miR-542-3p
- mmu-miR-547-3p
- mmu-miR-669f-3p
- mmu-miR-669i
- mmu-miR-669j
- mmu-miR-669m-5p
- mmu-miR-7b-5p
- mmu-miR-9-5p

microRNA set: D-aspartate import across plasma membrane (GO:0070779)
